Organism: Homo sapiens
Source: Enrichr library Rummagene transcription factors
Set type: gene sets mined from supplementary tables of open-access papers
Resource: https://rummagene.com/

Genes (204):
ABR ACAA2 ACHE ACTG1 ADAMTS1 ADM ADRA2A AGTR2 ALK AMFR ANGPT2 ANGPTL4 ATP2B2 BBC3 BCL2 BCR BMPR1B BTG1 CAB39 CALD1 CALU CBLB CCDC88A CCNG2 CCNJ
CD28 CD4 CD46 CD69 CDC25A CDC42SE1 CDK13 CDK14 CDKN1A CDON CEP85L CLDN18 CNMD CSF1R CSK CSMD1 CTSB CUX1 CYB5R3 CYBRD1 DCC DLD DOK6 EBF2 EBF3
EFNA1 EI24 EIF4B EIF4EBP1 EMD ENPEP EPHA3 EPS15 ESR1 ESRRG ETV1 FAIM2 FBXO32 FBXW7 FFAR4 FGF1 FGF7 FOSB FOXL1 FRS2 FZD3 FZD4 FZD5 GAB2 GAB4
GATA4 GDF11 GGPS1 GLS GNB5 GP5 GPBP1 GPR85 GPT2 HBEGF HIC1 HIC2 HK1 HLA-DQA1 HLA-DQA2 HLA-DQB1 HLA-DQB2 HOXA5 HPSE HPSE2 HSBP1 IER5 IFNA1 IFNA10 IFNA13
IFNA14 IFNA16 IFNA17 IFNA2 IFNA21 IFNA4 IFNA5 IFNA6 IFNA7 IFNA8 IGF1 IK IL15 IL6ST INSIG1 INSIG2 ITGB8 IYD JKAMP KLK10 KPNA1 KRT20 KSR2 LCN2 LCOR
LDB1 LUZP2 MAP1LC3B MAP1LC3B2 MAP3K13 MAP4K3 MBP MCFD2 MED28 MGLL MID2 MTRR MYLK NCOA2 NFATC1 NFIB NPAS2 NRG2 NRIP1 NSD1 PAG1 PALLD PAPOLG PARVA PAX8
PDGFRB PDK1 PEG3 PHLDA1 PI15 PITPNM3 PRKAR1A PRKCA PRKCQ PRKD1 PROSER1 PRR11 PTPN14 PTPRB RABEP1 RBPMS REEP1 RET RGS6 RHOG ROCK2 RORA RPS6KB1 RUNX2 S100A8
SBF2 SCN9A SERPINE1 SFRP2 SH3BP1 SIRT1 SLC25A3 SLC4A4 SMAD5 SMAD6 SMIM12 SMIM15 SMO SOCS2 SOST SREK1IP1 SSTR3 STAT3 STK35 STK4 STK40 TACC1 TCF4 WT1 WWOX
WWP1 WWTR1 ZNF3 ZNRF3

Gene set: PMC5031803-ncomms12868-s2.xlsx-pubmed GO MAF ovResults-Unnamed 1 MAF
Study: PMC5031803
